Basement Membrane (GO:0005604)
Homo sapiens, Enrichr library GO Cellular Component 2026

Set type: genes annotated to a Gene Ontology cellular component
Resource: http://www.geneontology.org/

Genes (56):
ACHE, AGRN, AMTN, ANG, APLP1, CASK, CCDC80, CD151, COL13A1, COL15A1, COL16A1, COL22A1, COL24A1, COL4A1, COL4A3, COL4A4, COL4A5, COL4A6, COL7A1, COL8A2, COL9A3, COLQ, DAG1, DST, EFEMP2,
EGFLAM, ERBIN, FBN1, FRAS1, FREM3, HMCN1, HSPG2, LAMA1, LAMA2, LAMA3, LAMA4, LAMA5, LAMB1, LAMB2, LAMB3, LAMB4, LAMC1, LAMC3, LOXL2, MEGF11, NID1, NID2, NTN5, P3H2, PXDN,
SMOC1, SMOC2, THBS4, TINAG, USH2A, VWA2
